MAPK15 (mitogen-activated protein kinase 15)
Homo sapiens, KEA3, prePPI library

Content: binding partners predicted by PrePPI

Interacting proteins (598):
FURIN, MAP3K7, PKN1, DCLK2, HIPK4, CDK5, MLXIPL, PTK6, GRK5, CUL4A, IBTK, ERBB3, MAPK1, PTK2, MAST2, DMPK, ASB15, PRKCI, GUCY2D, DDR1, SOCS2, PIM1, MAST4, PRKCE, TERT,
CARD14, MAPK13, MUSK, STK32B, ANKEF1, MAP3K19, TRAF6, PDGFRB, TAF1, PTPN2, ASB10, ILK, KNDC1, SIRT1, CHEK1, HSPA5, BCL3, CAMK4, HTR1B, SHANK3, GRIN2A, NEK8, CDC42BPG, TRIB2, NF2,
GSK3B, DIPK1B, SH2B2, PAK4, FGFR4, GABARAP, KALRN, NPM2, DYRK1B, LCK, AKT1, WNT8B, NTRK1, TEX14, SRPK1, MYC, MAP3K20, BCAR1, GBX2, GRK1, PSMD10, SGK3, PTPN11, MMS19, STK11,
MAPK12, TAOK3, PSKH1, BARD1, CCND2, SGSM1, TGFB1I1, PRKY, GLI1, SBK2, BCL6, TNK1, FLNA, ALK, PRKD2, IL1B, RPS3, IRS1, CCNA2, CCNE1, STK36, MAP3K11, SYK, DYRK1A, COQ8B,
EGLN2, PRKG2, CDKL5, CTNNB1, BRCA1, MELK, TNKS2, NKX2-5, USH1G, SIK2, CAMK1G, BCR, CDK15, MAPKAPK5, CDKL2, EPHA10, TRIB1, PRKAA1, ITGB3, ACR, GATA4, NEK6, NEK9, TNIK, EFCAB6,
ITGB2, EP300, MAP2K2, MAPK14, ASB16, GRIN2C, KSR2, MAPK10, PAK5, MAPK11, ACVR1C, RAD23B, MIB2, MYO3A, ERBB2, RPS6KA6, ROR2, RPS6KA4, SRPK3, INPPL1, CSNK1D, PRKX, ACVR1B, APC, CSK,
IRAK1, GRIN3B, USP39, CASKIN1, EPHB2, CAMK1, MAP3K5, GAS2L2, STK32C, EGFR, CDK9, ZEB2, PKN3, DAPK2, NBN, GHRL, DUSP10, CSNK1E, EIF2AK2, NRARP, IFNG, SRCIN1, SUMO2, AGAP1, LRRK2,
SH3D19, DNAJA3, KSR1, TGFB3, PDGFRA, MAP3K4, DUSP1, KIT, ERBB4, CAMK1D, PRKAR2B, MAP1LC3B, MAP4K5, LMTK1, ESPN, CAMKV, IGF1R, PRKCZ, AURKA, HIPK3, MAPK8IP1, RNF180, ASB6, MAPK3, JAK3,
LATS1, PSMD1, PKMYT1, TSSK3, HCN2, RARA, DNAI1, HOXB1, PLK2, CDKN2A, HSP90AB1, GSK3A, SPEG, PSKH2, GRIN1, CDK2, SRMS, MAP3K13, PPP1R12C, ENPP7, PIN1, YWHAH, CAMK2A, TRIM9, ASB4,
ESR1, IRAK3, ASZ1, FOXJ1, NEK2, PDPK1, TBCK, PLK5, HCRT, FOXO1, TERF2, NEK5, UCN3, FEM1A, MARK3, SQSTM1, MYO3B, ARRB2, DNAJB2, PRKCG, ROR1, MAP3K9, PLK1, ZAP70, AXIN1,
IRAK4, BUB1B, PRKD3, ANKMY2, EHMT1, EIF2AK3, PRKAR1B, CCND1, INSR, YWHAB, YWHAQ, PPFIA3, TSSK1B, MAP3K1, TGFBR1, PRKCQ, SMAD3, MYLIP, STKLD1, MAP3K10, MAPK4, CRYAA, CLK1, PRKCB, LTK,
PRKACG, RPS6KB2, PAK2, CASP8, CDK5R1, SFN, BCL2, RELA, WNK3, NYAP1, CCND3, MAPK8IP3, NPPC, DAPK3, GLI2, TNF, GABARAPL1, TNK2, CACNA1H, STAT1, MAP3K2, CDK12, OXT, PTPRN, STK4,
RIPK1, TSSK6, CCNB1, NUB1, KMT2A, ANKRD33, F7, PPARGC1A, CDK20, ANKS4B, MOK, MAP2K7, MSH3, SHC1, CD28, MAPK15, B2M, CAMK2G, MAPKAPK2, BRSK1, GATA6, NEDD4L, TONSL, WNK2, PROP1,
CDK18, NOTCH4, RIPK3, MARK4, NEDD4, ANKS3, DMBX1, TNNI3K, IRS2, GAPDHS, CSNK1A1L, TRIM28, LATS2, TTF1, PRKAR2A, SMURF1, ULK1, LTF, STUB1, ATM, RPS6KA2, NRK, PTPN3, PTK2B, FYN,
MAP2K1, MDM2, ANK1, NPR1, SGK2, MAST1, NEK11, BRAF, STK33, MAP3K6, FZR1, SPHK1, NRBP1, ATR, NTRK3, APOE, JAK1, ANKRD37, AKT2, JAK2, PRKACA, ROCK1, ARHGAP6, RPS6KA3, ERN1,
SMC3, MAST3, CDK3, ESYT2, SNCA, CDT1, CIT, NOTCH1, ANKRD24, LIMK1, MAK, RPS6KL1, OBSCN, SUMO1, ULK4, PPP2CA, CDKL1, ANKRD63, NFKBIA, ANKRD50, PIGR, BARHL2, MAP3K3, TGFB1, MAP2K3,
HGS, HSPD1, SIK3, GRK2, BMPR2, VCP, CNTD1, TP53, RNF151, NLK, PTEN, EIF4A3, MBP, MRE11, SMC1A, RIPK2, MAP4K3, GUCY2F, CUL1, CDC45, ERN2, SRPK2, PNCK, MAP3K14, CAMKK2,
DUSP4, OXSR1, INPP5J, RBM14, CFTR, MYLK, CALR, HSP90AA1, ESPNL, CAMK2D, CACNA1G, MSH6, MARK2, AMHR2, PRKCA, CSNK1G2, MYLK2, PPARGC1B, YWHAZ, CCNP, CLK3, APOC2, BTRC, SLK, CDK14,
PSMB6, PCNA, MATK, VRK1, TRIB3, MOS, MAP3K8, INSRR, GDF2, YES1, CHUK, FLT3, SRC, SGSM3, TICRR, EPHA5, DDR2, CDKN2D, TTBK2, GHRHR, ANKRD42, TNKS, RPS6KB1, GIT1, UCN,
PACSIN3, ABL1, TSSK4, FBXW7, YWHAG, CDK5R2, MAPK7, ZFP36, MAPK8, APOA5, RAD9A, TTBK1, WDR81, BMX, RET, USP5, CDK13, CLK4, PIM2, NFKB1, YWHAE, ACAP1, PRKD1, PRKCD, ABL2,
ASPG, EIF2AK1, MTOR, ANKRD20A1, ITGA5, LMTK3, APOA4, STK17B, GIT2, NOTCH3, PLK3, AGAP3, PTCH1, STK38, VRK3, NEK10, PHKG1, RPS6KA1, MAP4K1, GRB2, CAMK2B, HSPBP1, UBR2, BUB1, GRIK4,
SOCS3, TSPYL2, ATG4B, BMP7, PSMD4, RAPGEF3, BRSK2, SOCS1, VRK2, CDC14B, PPFIA4, EPHB1, STAT3, GJA1, IHH, EPHA8, ITCH, PRR30, TSSK2, PRKACB, TH, TP73, IL3, ACAP2, TERF1,
PSMD2, ADRA2A, EPO, RPS6KA5, CAMKK1, FGFR2, CITED1, ANKRD52, ASB14, CLIC3, CBLB, GRK4, SHH, SBK1, VTN, TRAF2, CSF2, NR3C1, MAP3K21, DUSP9, PAK1, BLK, GUCY2C, PPP1R16A, BIRC7,
NCOR2, STAT5B, LYN, UHMK1, CSNK2A1, PHKG2, DAPK1, LMTK2, MSH2, RAD51, FEM1B, SMAD7, MAP3K12, CDK1, ANKK1, BRCA2, HRAS, HUNK, GRB10, PTPRA, IKBKE, VAV1, SIK1
